GO term: periplasmic space
Species: Pseudomonas aeruginosa PAO1
Database: Gene Ontology annotations
Description: The region between the inner (cytoplasmic) and outer membrane (Gram-negative Bacteria) or cytoplasmic membrane and cell wall (Fungi and Gram-positive Bacteria).
Identifier: GO:0042597
Synonyms: periplasm
Parent terms: is a cellular anatomical structure; part of extracellular region
Child terms with annotated genes: outer membrane-bounded periplasmic space (86)
Aspect: cellular component
Evidence codes: EXP inferred from experiment; IBA biological aspect of ancestor; IDA direct assay; IEA electronic annotation; ISS sequence or structural similarity; NAS non-traceable author statement

Genes annotated directly (23):
- algG (alginate-c5-mannuronan-epimerase AlgG): located in, EXP PMID:8144447; IEA
- algL (alginate lyase): located in, EXP PMID:8370530; IEA
- algX (alginate biosynthesis protein AlgX): located in, IDA PMID:15489449; IEA
- exaB (cytochrome C550): located in, EXP PMID:10075429; IEA
- glpQ (glycerophosphoryl diester phosphodiesterase): is active in, IBA
- mucD (serine protease MucD): is active in, IBA | located in, IDA PMID:21713511; IEA
- PA0030 (hypothetical protein): located in, IEA; ISS PMID:23763788
- PA0261 (hypothetical protein): located in, EXP PMID:31231326; IEA
- PA0320 (hypothetical protein): located in, NAS PMID:26755627; IEA
- PA0688 (alkaline phosphatase L): located in, EXP PMID:8454193; IEA
- PA2689 (hypothetical protein): located in, EXP PMID:30086222; IEA
- PA3236 (glycine betaine-binding protein): located in, IDA PMID:19919675
- PA3889 (ABC transporter): located in, IEA; ISS PMID:17660277
- PA5134 (carboxyl-terminal protease): located in, IDA PMID:21204920; IDA PMID:24082078
- PA5184 (chorismate mutase): located in, IDA PMID:11532214; IEA
- PA5388 (hypothetical protein): located in, IDA PMID:19919675; IEA
- pchP (phosphorylcholine phosphatase): located in, EXP PMID:10387109; EXP PMID:2116592; IEA
- phoA (alkaline phosphatase): located in, EXP PMID:8454193; IEA
- pqqF (coenzyme PQQ synthesis protein F): located in, ISS PMID:8606199
- pstS (phosphate ABC transporter substrate-binding protein): located in, IDA PMID:6436026; IEA
- tpbA (protein tyrosine phosphatase TpbA): located in, IDA PMID:19543378; ISS; IEA
- vreA (hypothetical protein): located in, IDA PMID:19730690
- yfiR (hypothetical protein): located in, EXP PMID:20300602; IEA

Genes annotated directly: located in, IEA (108):
cupA2 PA4913 sdsA1 PA1624 PA4497 lolA PA1005 pvdR PA2711 ggt PA3449 ppiA PA5498 PA2482 PA5481 PA4460 PA2058 lecA bglX azu pvcD PA3938 PA1765 nirC PA3205
PA1953 PA2338 PA0222 tolB pcoA algF PA0295 PA5378 napA PA3020 katB plcR dsbC PA4739 cc4 PA2377 algJ PA1893 PA0323 surA aprI PA3350 amiA cupB2 PA2596
PA4500 oprJ quiP nirM PA5082 PA1410 aotJ rbsB PA4692 PA0305 cupB4 PA0203 PA1342 oprN PA1810 sbp PA3445 PA1811 eco dsbG cupA5 dsbA PA2019 pbpG PA0974
PA5078 braC alg44 treA mucB PA2592 spuD PA2599 PA1956 PA3865 cysP exaA pvdQ pasP flgI fdnG napB PA0541 spuE PA2594 ansB PA3902 nirS nirN amiB
potD flgJ cupC2 PA1169 PA0499 pheC ccpA nosZ

Genes annotated directly: located in, ISS; IEA (5):
nosD, ampC, modA, PA5167, PA2807

Further genes annotated to more specific terms (33):
- ccmG (cytochrome c-type biogenesis protein CcmG)
- czcB (resistance-nodulation-cell division (RND) divalent metal cation efflux membrane fusion protein CzcB)
- fepB (iron-enterobactin transporter periplasmic binding protein)
- hisJ (histidine ABC transporter substrate-binding protein HisJ)
- mrcB (penicillin-binding protein 1B)
- PA0045 (hypothetical protein)
- PA0190 (acid phosphatase)
- PA0602 (ABC transporter)
- PA0604 (ABC transporter)
- PA0788 (hypothetical protein)
- PA0884 (C4-dicarboxylate-binding protein)
- PA1260 (amino acid ABC transporter substrate-binding protein)
- PA2204 (ABC transporter)
- PA3250 (hypothetical protein)
- PA3750 (hypothetical protein)
- PA3768 (metallo-oxidoreductase)
- PA4195 (ABC transporter)
- PA4459 (hypothetical protein)
- PA4496 (ABC transporter)
- PA4502 (ABC transporter)
- PA4616 (C4-dicarboxylate-binding protein)
- PA4651 (pili assembly chaperone)
- PA4985 (hypothetical protein)
- PA5076 (ABC transporter)
- PA5153 (amino acid ABC transporter substrate-binding protein)
- PA5317 (dipeptide ABC transporter substrate-binding protein)
- ponA (penicillin-binding protein 1A)
- prc (tail-specific protease)
- pvdN (pyoverdine biosynthesis protein PvdN)
- tesA (esterase TesA)
- tonB
- tonB2 (transporter TonB)
- tonB3 (transporter TonB)
